Organism: Mus musculus
Source: MSigDB 2026.2.Mm, Mammalian Phenotype Ontology

Members (83):
Actb, Acvr2a, Akap12, Alk, Amh, Amhr2, Ar, Arb2a, Bmi1, Brdt, Cbx2, Ccdc157, Cd9, Cdkn1c, Cftr, Chd7, Chst8, Clspn, Col1a1, Cpap, Cyp11a1, Cyp7b1, Dhh, Dnajc6, Egfr,
Fhl5, Fkbp4, Fshr, Gadd45g, Gata4, Gh, Ghr, Gnrh1, Gnrhr, Hoxa5, Hsd17b1, Hsd17b3, Inhba, Kiss1r, Kit, Lepr, Lhcgr, Lhx3, Lhx9, Lpin1, Magel2, Mir505, Mkrn3, Mmp14, Mthfr,
Ncoa3, Nhlh2, Nos3, Npr2, Nr0b2, Nr2c2, Nr2f2, Nr5a1, Nsmf, Nupr1, Olfm1, Otx1, Polr3h, Pts, Rln1, Rora, Rpl29, Rspo1, Slc14a1, Smpd3, Sp4, Sry, Star, Tac2, Taf4b,
Tcf21, Tnfaip3, Ube2d2a, Ube2q1, Vgf, Wdr11, Wnt4, Wt1

Set: MP_ABNORMAL_SECONDARY_SEX_DETERMINATION
gonadal development may or may not be normal, and the phenotype of the animal outside the gonad does not match chromosomal sex or is ambiguous
Exact source: MP:0002212
